Gene set: peptidyl-histidine modification
Species: Homo sapiens
Database: Harmonizome dataset GO Biological Process Annotations 2025
Description: The modification of peptidyl-histidine. (Gene Ontology, GO_0018202)
Link: http://amigo.geneontology.org/amigo/term/GO:0018202
Set type: biological process
Association: gene-biological process associations from curated gene annotations
Measurement: association by literature curation

Genes (7):
- DPH2 (diphthamide biosynthesis 2)
- DPH6 (diphthamine biosynthesis 6)
- DPH7 (diphthamide biosynthesis 7)
- SETD3 (SET domain containing 3, actin N3(tau)-histidine methyltransferase)
- DPH5 (diphthamide biosynthesis 5)
- DPH3 (diphthamide biosynthesis 3)
- DPH1 (diphthamide biosynthesis 1)
